# hormone catabolic process

Organism: Homo sapiens
Source: Harmonizome dataset GO Biological Process Annotations 2025
Set type: biological process
Association: gene-biological process associations from curated gene annotations
Measurement: association by literature curation

The chemical reactions and pathways resulting in the breakdown of any hormone, naturally occurring substances secreted by specialized cells that affects the metabolism or behavior of other cells possessing functional receptors for the hormone. (Gene Ontology, GO_0042447)

Genes (10):
- ACE (angiotensin I converting enzyme)
- CPA4 (carboxypeptidase A4)
- CXXC1 (CXXC finger protein 1)
- CYP19A1 (cytochrome P450 family 19 subfamily A member 1)
- ECE1 (endothelin converting enzyme 1)
- HSD17B11 (hydroxysteroid 17-beta dehydrogenase 11)
- HSD17B6 (hydroxysteroid 17-beta dehydrogenase 6)
- IDE (insulin degrading enzyme)
- MMP12 (matrix metallopeptidase 12)
- SULT1E1 (sulfotransferase family 1E member 1)

Link: http://amigo.geneontology.org/amigo/term/GO:0042447
